Organism: Homo sapiens
Source: miEAA, miRTarBase mature

microRNAs (28):
- hsa-miR-26b-5p
- hsa-miR-649
- hsa-miR-507
- hsa-miR-1302
- hsa-miR-4786-5p
- hsa-miR-455-3p
- hsa-miR-129-5p
- hsa-miR-450b-5p
- hsa-miR-483-3p
- hsa-miR-6499-3p
- hsa-miR-4298
- hsa-miR-451b
- hsa-miR-16-2-3p
- hsa-miR-3065-3p
- hsa-miR-2116-3p
- hsa-miR-6871-3p
- hsa-miR-3680-3p
- hsa-miR-103a-3p
- hsa-miR-107
- hsa-miR-557
- hsa-miR-510-3p
- hsa-miR-490-3p
- hsa-miR-195-3p
- hsa-miR-4777-3p
- hsa-miR-665
- hsa-miR-3121-5p
- hsa-miR-6516-5p
- hsa-miR-6081

microRNA set: EI24
